Relations of Homo sapiens ATM in MSigDB transcription factor motif sets, through Pathway Commons

ATM has its expression controlled by DDIT3; E2F1; ELK1; GABPA; GABPB2; HNF1A; NRF1; PAX4; POU2F1; TCF3.